# abnormal monocyte cell number

Organism: Mus musculus
Source: Mouse Genome Informatics, Mammalian Phenotype annotations of single-gene genotypes

any deviation in the count of the large, phagocytic mononuclear leukocytes produced in the vertebrate bone marrow and released into the blood

Genes whose perturbation gives this phenotype (1):
- Tmem268 (transmembrane protein 268): Tmem268<em1Cheyy>/Tmem268<em1Cheyy> PMID:38730209

Further genes annotated to more specific terms (297):
1700016L21Rik, Abcb4, Abcg1, Adgrf5, Adm2, Agbl4, Ahnak, Aire, Amotl2, Ankfy1, Ankrd46, Apbb1ip, App, Arhgap15, Arhgef1, Arhgef16, Arid4a, Arrdc4, Asah1, Asxl1, Atf4, Atn1, Atp5mk, B3gnt6, Bach2,
Bbs5, Bcl2l11, Bcl6b, Bloc1s4, Bmal1, Bmp7, Brpf1, Bscl2, Btrc, C1ql3, Cabp1, Cacna2d1, Capza1, Ccr2, Ccr3, Cd177, Cd19, Cd209a, Cd22, Cd74, Cdh10, Cdkn1a, Cebpa, Chd7, Ciz1,
Clcn1, Clec4e, Clec4g, Clic5, Clpp, Clptm1, Cnn2, Cog6, Col17a1, Cops7a, Coro1a, Cpxm1, Crabp1, Csf1, Csf1r, Csf3, Csf3r, Cstb, Ctsa, Ctsm, Cx3cl1, Cx3cr1, Cxcl1, Cxcr2, Cxcr4,
Cybb, Diaph1, Dido1, Dip2c, Dph6, Dpp4, Duoxa2, Elmod1, Epas1, Epg5, Eps8l2, Epx, Esr2, Fabp1, Fam3d, Fbxl19, Fbxo36, Fes, Flt3, Flt3l, Foxp3, Fut4, Fzd1, Fzd9, Gabarapl2,
Galnt3, Gatad2b, Gfi1, Gimap6, Glra2, Gmds, Gnai2, Gnmt, Gpr101, Gpr68, Gpsm3, Grp, Gsdmc, Hbs1l, Herc1, Hexb, Hmox2, Hrg, Hycc1, Icam1, Id1, Ifnar1, Ifnb1, Ifng, Il18bp,
Il2rg, Il4ra, Inpp5d, Iqcm, Irf8, Irgc, Itga4, Itgae, Itgal, Itgb2, Itgb3, Jak2, Jak3, Katnal2, Kcne1, Kcng3, Kcnk13, Kiss1r, Kmt2a, Lbr, Lcn2, Ldlrad4, Lef1, Lepr, Lgals3,
Lmbr1l, Lmo2, Lpin3, Lta, Ly6a, Lyn, Mefv, Mfap2, Micu1, Mims2, Mir122, Mir142, Mir146, Mmp11, Mmp9, Morc3, Morrbid, Mpo, Mpz, Mslnl, Mtch2, Mtor, Myd88, N4bp1, Nexmif,
Nfkbia, Nlrc3, Nlrp3, Npm1, Nr4a1, Nras, Nrxn1, Nsg1, Ociad1, Pax5, Pdgfc, Pdia6, Pdlim7, Pi4ka, Pik3ap1, Pik3c2a, Pik3cg, Pkhd1l1, Pkn1, Plau, Plce1, Pld4, Pole4, Ppp2r2b, Ppp2r5c,
Prkdc, Prss27, Psma8, Ptpn6, Pycr2, Qpctl, Raf1, Rag2, Rbm7, Rel, Rft1, Rnase6, Rnaseh2a, Rnf10, Rnf149, Rnf169, Rnf216, Rps9, Rubcn, Runx1, Rxfp2, Ryk, Scarb2, Scg5, Sell,
Septin2, Serpinb2, Setd5, Setx, Sgpl1, Sh2b3, Sh3bp2, Sh3tc1, Sh3yl1, Skic8, Slc13a3, Slc15a3, Slc28a3, Slc35c1, Slc6a6, Slfn2, Smad3, Snrnp200, Snrnp40, Son, Sorbs1, Sox21, Spag11a, Spink6, Spns2,
Spta1, Srpk3, Stat1, Stau2, Stim1, Stk26, Sun1, Susd6, Swsap1, Synj1, Tbk1, Tcim, Tent5a, Tet2, Tgfb1, Thbs1, Thop1, Ticam1, Tifab, Tmem127, Tmem248, Tmem256, Tmub1, Tnfrsf1a, Tnip1,
Trap1, Trappc9, Trem1, Trex1, Trim31, Tspan33, Tusc2, Twsg1, Txnl1, Unc13d, Usp22, Vcam1, Wac, Was, Wipf1, Yipf6, Zbtb46, Zc3h12d, Zfp36, Zfp574, Zfpm1, Zswim1

Identifier: MP:0012441
Parent terms: is a abnormal leukocyte cell number; is a abnormal monocyte morphology
Child terms with annotated genes: increased monocyte cell number (219); decreased monocyte cell number (87); abnormal Ly6C high monocyte number (15); abnormal Ly6C low monocyte number (14)
